POU5F1 (POU class 5 homeobox 1)
Homo sapiens, ChEA3 tissue library, fibroblast

Content: genes co-expressed with the factor in samples of this tissue

Co-expressed genes (300):
VSIG10L SOX2 UGT1A4 RP11-642E20.3 POU5F1P3 SLC6A3 C8B CRYBB1 KLF4 CD55 GSN ETV4 ADGRG3 RP4-640E24.1 MT3 LIN28A RP11-642E20.5 PIM2 MYCN N4BP3 SALL2 TENT5B TMEM125 NMRK2 PDZD4
AIF1L RCOR2 F11R AP1M2 CBX2 SALL4 FOLR3 TUBB2B TMC6 VRTN CAMKV GLDC CD24 CXADR CCDC88C BEND4 PHC1 CECR2 C6orf15 TUNAR CBLC CRIPTO VASH2 ZSCAN10 SEPHS1
RCC2 SYT6 TNFRSF8 SINHCAF JARID2 DENND1C RIMS4 KDF1 ZFP42 CNMD SNRPN YBX2 TRIM71 IGF2BP1 CRIP3 PRKCQ TC2N COBL KCNQ2 SPINT1 BNIP3P9 CALB1 RNF44 LIN28B IQGAP2
GPRIN2 MAP7 EPHA1 CLDN6 LCK PRSS45P MAL2 DNMT3B ESRP1 GRIK5 WNK2 GRB7 FGFR2 USP44 SEMA6A GABRB3 KIF21B TAFA4 L1TD1 PRSS8 TJP3 FGF19 FERMT1 TERF1 FA2H
ADD2 PNMA3 CGNL1 LHFPL4 GCNT2 FAM169A CACNA1B KCNK5 ZIC3 EPCAM CLDN7 PRDM14 C13orf42 STK26 RP11-203M5.6 PALD1 AASS CARD11 GRID2 FRAT2 PTPN6 UGT3A2 SORL1 LARGE2 KLHDC7A
GALNT17 ANO9 NBEAL2 NIPA1 ARID3B RBM47 TMEM151B IL17RD NLRP7 CRABP1 SCG3 KIF26A JPH1 CTAGE10P CHST4 ALPL NKAIN1 PPP1R16B PLA2G3 CGN LSR ST6GAL1 LLGL2 POLR3G LRRN1
RAB11FIP4 IGSF9B NECTIN1 CRYGEP PCDH1 PLEKHG4B CARMIL2 SMPDL3B FHIP1A ABHD12B UNC13A NKX1-2 PCSK9 APELA ARHGAP4 SPTBN2 TRIM24 CDH1 MFSD6L SPINK1 ZIC2 KDR P2RY1 WSCD1 IGSF21
CBS COL9A3 UGP2 FOXD3 SOX13 SERPINB4 IGLON5 PALM3 PLAAT5 HOOK1 VANGL2 RIMS3 CDH3 AFDN TDRP FGFR4 ACTN3 SLC7A3 PROKR1 ADGRV1 SLC16A1 LRATD2 AC007325.2 DCAF12L1 PODXL
TMIGD3 JPH3 ZDHHC22 KIRREL2 GPC4 MAT1A MBTD1 COL26A1 GLS2 CRYBG2 RP5-862P8.2 PSIP1 CDC42BPG VWDE IGF2BP3 IGDCC3 TRIM28 ENTREP1 CELSR3 KLKB1 ARHGAP45 PROM1 KCNG3 CACNG5 TTC9
FHDC1 PPM1B SBK1 FOXO1B HTR2C ADRA2B RPS6KA1 CDK18 CRMP1 RPL39L LRRC61 PHF21B ACVR2B ARHGEF16 GDF3 NLN MDN1 PRKCG DPYSL3 ARFGEF3 PTPRZ1 RESF1 RP11-554D14.2 PYGB SPTSSB
DUSP16 KDM1A MAD2L2 NMU PROKR2 NLGN4X CYP2S1 HSP90AB1 FGFBP3 HCN4 FAM131B JADE1 EPB41L4B CACNA2D2 PRSS50 GLT1D1 PRODH ZNF204P EPHX3 NANOGP2 GAL3ST3 HTR7 RAB19 INPP5D SIT1
DAZL SEMA4D DSG2 TET1 ANKRD24 AQP4 CORO2A HSD11B2 NANOG IGSF9 RP5-875O13.7 STRBP PAIP2B KLHL23 ST14 PAK1 HMGCR USP28 TSTD1 LPCAT1 CCNB1IP1 NALF2 ERBB2 RP11-277E18.2 GALNT8
